Organism: Rattus norvegicus
Source: miEAA, GO Annotations indirect mature

microRNAs (2):
- rno-miR-9a-5p
- rno-miR-145-5p

microRNA set: positive regulation of cardiac muscle cell differentiation (GO:2000727)
